Organism: Mus musculus
Source: miEAA, MNDR precursor

microRNAs (5):
mmu-mir-141, mmu-mir-200a, mmu-mir-200b, mmu-mir-200c, mmu-mir-429

microRNA set: Pancreatic endocrine carcinoma
